Macrogyria pseudobulbar palsy and mental retardation
Homo sapiens, Enrichr library Rare Diseases AutoRIF ARCHS4 Predictions

Set type: genes associated with a disease
Resource: https://amp.pharm.mssm.edu/geneshot/

Genes (200):
ACLY ADAM9 ADAMTS7 AFAP1 AFDN AFF4 AGAP1 APP ARHGAP21 ARHGAP35 ARHGEF12 ARHGEF17 ASAP1 ASAP2 ATCAY ATP9A ATRN BACE1 BCAR1 BCL9 BMPR2 BRWD1 CACNA2D1 CAMSAP2 CD276
CDC42BPA CDC42BPB CELF3 CEP170 CKAP4 CLASP1 CLASP2 COL27A1 COL4A2 COL5A1 CRIM1 CRMP1 CSRNP3 CTIF CTNNA1 CTNNB1 CTNND1 DAB2IP DBN1 DCHS1 DCLK1 DCTN1 DIP2C DLG5 DNAAF9
DOCK1 DPYSL2 DPYSL3 DPYSL5 DST DYNC1H1 DYNC1LI2 EFR3B EHBP1 ENO2 EPB41L1 FAM219A FKBP10 FKBP9 FN1 FNBP1L FSTL1 GLG1 GNAS GPC1 GPR107 GSK3B HDLBP HS6ST1 HS6ST3
HSPG2 INA ITGAV ITGB1 KIAA1549L KIDINS220 KIF1B KIF3C KIF5C KIRREL1 KLC1 KLF7 L1CAM LAMB1 LAMB2 LAMC1 LOXL2 LRP1 LSS MAGED1 MAGED4B MAGI1 MAP1B MAP2 MAP4
MAP4K4 MAP6 MAPT MEGF8 MPDZ MRC2 MTCL2 MXRA7 MYH10 NAV1 NAV2 NBEA NCAM1 NCKAP1 NDST1 NEO1 NFASC NFE2L1 NID1 NINL NLGN2 NMNAT2 NOMO1 NOMO2 NREP
OBSL1 OCRL OSMR P3H3 PAFAH1B1 PAK3 PALLD PAM PARVA PEG3 PFN2 PHLDB1 PLCG1 PLOD1 PLOD2 PLXNA1 PRRC2B PTK7 PTPN21 PTPRK PTPRS PXDN RAB3B RAPH1 RBFOX2
ROBO1 RRBP1 RTN4 RUFY3 RUSC2 SAMD4A SCARB2 SCRN1 SDK1 SEC23A SEPTIN11 SEPTIN3 SERINC1 SERPINH1 SEZ6L2 SGCB SH3BP4 SLC12A4 SMARCA1 SORT1 SOX11 SPIN1 SPTAN1 SPTBN1 ST8SIA2
STMN2 TCAF1 TEAD1 TENM3 TENM4 TIMP2 TNKS TOMM70 TP53BP1 TRIM2 TRIO TTC3 TTYH3 TUBB2A TUBB2B TUBB3 TUSC3 UGGT1 UNC13B USP22 VAT1 WSB2 XPR1 ZC3H7B ZFYVE9
